Organism: Homo sapiens
Source: Harmonizome dataset DepMap CRISPR Gene Dependency
Set type: cell line
Association: gene-cell line associations by sensitivity of cell line to gene knockdown
Measurement: relative cell proliferation

Genes (308):
IMMP2L ZNF526 TOM1 KRTAP19-8 PSMD10 NEURL4 NUSAP1 CFD ANXA8 SNX31 TMEM130 PDIA3 INO80C GAST TTLL5 TAC3 OLIG1 PER3 SERP2 AHSA1 FGD3 RFX6 LTB CARTPT KRTAP6-1
PLEKHM2 C1orf35 PCDHA1 EPHA3 ZCCHC7 TOMM6 NLRC4 MTX2 SP110 HTRA2 BAG6 BAAT CDKN2AIP CEP57 CKAP2 KCNJ4 ZNF599 HAX1 KRT72 IQGAP1 CEP63 NPAS4 SLC44A4 FLRT1 TCEAL3
ZNF35 CFB TIFAB SLC25A46 DNAJC5G PTPRF GAB1 PIGZ SEMA3F MTCH2 PINX1 SPECC1L CENPO DIAPH1 SELENBP1 TIAM1 EXOC3L1 HUNK TENT4B MCIDAS POFUT1 PCNT GNA11 ZNF689 ARMCX4
PCDHA3 CLPB CTRB1 ZNF536 EXOC4 FOXN1 CEP135 AVPR1A SEC14L5 ZER1 NAA80 KRTAP19-4 CBX7 GPR45 ERBB3 CENPU ITGA11 RAD50 SLC7A10 CHST8 ATPAF2 C19orf38 THAP12 PLCB3 TIAL1
KLHL22 NOS1AP SLC22A12 IL37 SOSTDC1 RASD1 LY75 APLNR CCDC70 REV1 EXT2 SCFD2 HSPA13 EDF1 STARD8 PLEKHF1 ST6GALNAC5 CNTNAP1 PSKH2 KCNQ4 NEUROG3 RTL8C LRP2BP ENHO RBM15B
ANKRD30A BCL2L10 TMPRSS12 DPPA5 TIGD3 GALNT6 RIMS1 ALG10 RNF126 CCDC51 HCCS UBE3D PTGIS FBXO34 SFTA2 RBM5 CFAP43 UPK1A IL12B ZW10 MPST TXNRD2 ZDHHC22 NPR1 SYDE1
OOEP PTGES3 CHCHD3 CIRSR OR10P1 NOSIP WHR1 DHX29 TNFSF11 CRISP1 CCER1 EXTL3 DDX19A CCDC93 RTN4RL2 OR4C6 IER3IP1 UPB1 SEPTIN5 PCSK9 KDSR MACROH2A2 ITGB7 TMEM9 DERL2
NUDT8 ZNF195 NR5A1 HVCN1 SLC4A5 UBE2D4 PPME1 OR10H5 TMT1A RFFL SLC6A9 PIAS3 ZDHHC23 SLC41A1 RNF25 GPR137 VCPIP1 TIMM17A PPHLN1 OR8K1 KRTAP19-3 CENPP SLC22A11 SCUBE1 CLDN9
POC1B SBSN TACR2 CHPF HTR1A C6orf132 TEX35 KRT73 BTBD9 KSR1 MSL2 SLC10A7 OGFOD1 FCMR WDR88 ATP6V0E1 RBFA POC1A FAM91A1 TRIM44 ARID3C PILRA OR4C3 CEP295 XRCC4
ST3GAL3 TMEM165 MPHOSPH8 IL1R2 ZNF248 PLA2G4F C12orf56 MRPL51 CPAP ELN TLE5 NAF1 TUBA3C ABHD12B MRPS18C PAIP1 LST1 CD2BP2 C18ORF21 GLMN GGT5 HSPB7 GHDC OR5AN1 FOXD3
ATP5PO SLC22A25 LINGO4 HSPA14 H3C3 LRRC55 C1D DHRS3 AOC3 SLC25A28 IRGC ANKRD33 CCP110 FIS1 NDUFA5 SYNDIG1L NLGN3 CWC25 ZXDC PRKG1 PYM1 DLGAP3 PALS1 ARHGAP27 MYO7B
COL1A2 ARR3 PCNX3 SEZ6 TDRD12 LIN54 KRT84 CCL24 ATP6V1B1 GRB7 SLC11A2 TNXB MYRF LOC391003 COL9A1 VEZT ASIC4 ZFAT SLC25A45 OR4A16 NFKBIB LARP4 GUCY2D RORC BIRC6
ACTR5 KNTC1 CMTR2 BEST4 KRTAP10-1 NEMF DXO TMEM53

Set: PECAPJ34CLONEC12
Oral Cavity Squamous Cell Carcinoma cell line (Cancer Dependency Map)
Link: https://depmap.org/portal/cell_line/ACH-000606
